Pathway: vinorelbine pharmacodynamics pathway
Species: Rattus norvegicus
Database: Rat Genome Database Pathway Ontology annotations
Description: The pathway of vinorelbine-target interaction and of the biochemical or physiological responses to drug. The drug interacts with tubulin and disrupts microtubules function, particularly those at the mitotic spindle. Genetic variations can cause differences in the response of the organism to the drug.
Identifier: PW:0001684
Parent terms: is a vinorelbine drug pathway
Evidence codes: ISO sequence orthology

Genes annotated directly: ISO from SMPDB (11):
Abcb1a, Abcc1, Abcc10, Abcc2, Abcc3, Cdkn1a, Cyp3a2, Ralbp1, Tp53, Tuba1b, Tubb1
